Organism: Mus musculus
Source: Gene Ontology annotations
Aspect: cellular component
Evidence codes: IBA biological aspect of ancestor; IEA electronic annotation; ISO sequence orthology; ISS sequence or structural similarity

Genes annotated directly (3):
- Mat1a: part of, IEA; ISO
- Mat2a: part of, ISS; IBA; IEA; ISO
- Mat2b: part of, ISS; IBA; IEA; ISO

GO term: methionine adenosyltransferase complex
A multimeric enzyme complex composed of variable numbers of catalytic alpha subunits, and noncatalytic beta subunits. The beta subunits are believed to have a regulatory function. The enzyme complex catalyzes the synthesis of S-adenosylmethionine (AdoMet), which is the major methyl group donor, participating in the methylation of proteins, DNA, RNA, phospholipids, and other small molecules.
Identifier: GO:0048269
Synonyms: MAT complex
Parent terms: is a intracellular protein-containing complex; is a transferase complex
